Disease: Coxsackievirus Infections
Species: Homo sapiens
Database: DisGeNET, all sources
UMLS: C0010246
Class: Disease or Syndrome

Score 0.3 or more (6):
- IL6 (interleukin 6)
- SLC22A3 (solute carrier family 22 member 3)
- SLC22A4 (solute carrier family 22 member 4)
- SLC22A5 (solute carrier family 22 member 5)
- TNF (tumor necrosis factor)
- SIVA1 (SIVA1 apoptosis inducing factor)

Score below 0.1, mostly text-mined (42):
GAD2, CEACAM1, CD80, CD86, CPE, CRK, MAPK14, DECR1, DMD, FOXO3, HIF1A, HLA-DQA1, HLA-DRB1, IL10, IL13, NBR1, MUC1, PLCB2, MAPK1, SPARC, STAT1, THBS2, TLR3, TP53, AIMP2,
ADAM9, SQSTM1, GRAP2, AHSA1, RNF19A, POLDIP2, TRBV14, ERVW-1, TLR8, ERVK-6, ITCH, DBA2, RBM45, MIR10A, MIR214, MIR30A, ERVK-20
